# Etl1

Organism: Drosophila melanogaster
Source: ChIP-Atlas target genes
Method: ChIP-seq peaks within 5 kb of the transcription start site, averaged over public experiments; at most 1,000 genes are listed

Genes ranked by mean peak score (1000):
ORY, Ir20a, FDY, Gpa2, CG43658, nxf4, CG43290, CG31496, grh, Gss2, Gss1, TM4SF, CG4882, smid, SMSr, CG13323, CG1077, CG32944, CG31528, CG41562, CG40813, CG42534, dpr20, Tlk, His2B:CG33868,
His2A:CG33865, His2A:CG33862, His2A:CG33850, His2A:CG33847, His2A:CG33844, His2A:CG33841, His2A:CG33838, His2A:CG33835, His2A:CG33832, CG7910, CG7900, His4:CG33909, His4:CG33907, His4:CG33905, His4:CG33903, His4:CG33901, His4:CG33889, His4:CG33887, His4:CG33885, His4:CG33883, His4:CG31611, His3:CG33866, His3:CG33863, His3:CG33860, His3:CG33857,
His3:CG33854, His3:CG33851, His3:CG33848, His3:CG33845, His3:CG33842, His3:CG33839, His3:CG33836, His3:CG33833, His3:CG33830, His3:CG33827, His3:CG33824, His3:CG33821, His3:CG33818, His3:CG33815, His3:CG33812, His3:CG33809, His3:CG33806, His3:CG33803, His3:CG31613, His2B:CG33910, His2B:CG33908, His2B:CG33906, His2B:CG33904, His2B:CG33902, His2B:CG33900,
His2B:CG33898, His2B:CG33896, His2B:CG33894, His2B:CG33892, His2B:CG33890, His2B:CG33888, His2B:CG33886, His2B:CG33884, His2B:CG33882, His2B:CG33880, His2B:CG33878, His2B:CG33876, His2B:CG33874, His2B:CG33872, His2B:CG33870, His2B:CG17949, His2A:CG33829, His2A:CG33826, His2A:CG33823, His2A:CG33820, His2A:CG33817, His2A:CG33814, His2A:CG33808, His2A:CG31618, His1:CG33864,
His1:CG33849, His1:CG33846, His1:CG33843, His1:CG33840, His1:CG33837, His1:CG33813, His1:CG33804, His1:CG31617, jumu, CG31406, CG6912, CG42788, CG3984, psq, aux, Gnpnat, CIA30, CG7601, GEFmeso, CG13705, hoka, DIP-iota, CG34345, mRF1, Ski6,
CG9426, CG16813, CG16812, CG15480, CG2233, RNASEK, Snoo, CG7231, ben, Ste12DOR, stw, CG9330, CG9231, CG14100, unc-5, kl-5, CG12535, Ent1, phr, cathD, CG30383, Hsp70Ba, CG5608, Mid1, CG33116,
Dpm1, CG10165, CG10137, cue, Psa, Ir40a, CG34393, pyd, chn, IntS6, Gad1, Rtel1, CG15772, CG14990, CG14989, GstE5, GstE4, GstE3, GstE2, GstE10, GstE1, CG11360, beat-Vb, CG6052, Ir10a,
rumi, puml, Usp12-46, TTLL12, HP1c, CG7029, CG31139, CG17141, capt, Tango14, CG1774, CG1638, CG1635, sPLA2, CG11123, CG33299, Or69a, bun, Pex7, CG13305, Arr2, IntS9, CG43295, hng1, Xpd,
LSm1, Isha, CG30116, Or67b, Cyp40, CG3335, Spn100A, Sec13, RpS3, Cyp309a1, CG4408, ATPsynCF6, plh, Ste:CG33247, Ste:CG33245, Ste:CG33244, Ste:CG33243, Ste:CG33242, Ste:CG33241, Ste:CG33240, Ste:CG33239, Ste:CG33238, Ste:CG33237, Ste:CG33236, wfs1,
skd, cd, THADA, Nup133, Maf1, Hers, Gclm, CG6465, CG17625, mRpL13, CG10602, dpr2, Tmem214, Sws1, Rad1, Cyp309a2, Ns4, Amacr, toc, gogo, SCCRO4, PpD6, Pi3K92E, Pex23, PIG-Wa,
Lrrk, FRG1, Eogt, CG3557, Atxn7, aurA, Hsp70Ab, Hsp70Aa, CG3281, Cipc, TotX, gammaCOP, Ste:CG33246, Sardh, HLH54F, ACOX1, meigo, SNF4Agamma, hfp, Rev1, PAN3, MED30, CG3402, CG32486, kar,
Su(fu), NijC, NAT1, Mitf, His1:CG33801, CG43867, CG34417, CG31347, CG14391, Arp1, nxf2, UQCR-C2, Syx8, Smn, Rpn12, CG32163, loopin-1, fbl, Mob2, CG5498, slbo, l(2)k09022, gcm, Sec16, Rca1,
Prosalpha3T, Pp1-Y1, Mtpalpha, LIMK1, CG31709, CG1824, Ktch, CG15554, sro, loqs, kay, firl, Rab3-GAP, Prm, Ing5, Fhos, CG7099, CG5418, CG32457, CG13306, Uba1, CG10752, CRAT, CG43338, CG42564,
CG42537, CG10286, bor, asun, CG42540, CG33777, CG11357, noi, l(1)G0020, Vha26, Teh1, PolZ2, Mad1, Drep2, Cog6, CG45766, hbt, CG2926, CG2063, CG1789, baf, TTLL15, Cka, CG7367, CG14693,
pasha, CycG, CG3842, CG30103, CG1792, Mnat9, nemy, Wdr24, IntS11, CG32115, neo, Vps16B, Nepl4, CG7829, CG14636, beta3GalTII, Gle1, CG8635, CG43689, CtsL3, Sik3, Eglp4, Eglp2, CG44435, CG44434,
CG44433, CG42855, CG32816, tna, dachs, CheA29a, CG43796, tun, Pgcl, GstS1, CG8249, CG30456, mRpS10, Caf1-55, CG34316, CG31344, Art3, sick, shg, mRpL54, fs(2)ltoPP43, cpa, Cht8, Cht12, CdGAPr,
CG15653, CG10466, mago, Tmtc3, p130CAS, mRpS33, mIF3, epsilonCOP, dap, Vps15, Vdup1, Shrm, Phf5a, KFase, Ilp5, Cpr30B, CG9547, CG8420, CG7049, CG43897, CG31638, CG31279, CG30046, CG17855, Fntb,
CG14881, CG14762, CG13875, CG13113, CG10459, Prosalpha1, Prosalpha1R, CG18853, CG12822, Atg10, Hsp70Bc, Hsp70Bbb, Hsp70Bb, dmrt99B, Zasp52, CG33465, CG31206, CG10887, nAChRbeta3, lwr, Spp, pit, grnd, Rrp46, Irp-1B,
ITP, GAPcenA, Fadd, Cpsf6, CG7182, CG6345, CG6015, CG45099, CG43059, CG34253, CG13670, CG13409, CG12502, CG10283, chif, CG5846, CG4709, CG4658, CG4455, Hyls1, CG13126, CARPB, yellow-f2, yellow-f, Pomp,
CG7518, CG7488, CG46433, CG44194, CG42662, CG33462, CG33461, CG33460, CG30080, CG17327, CG14947, CG14383, raw, ver, nst, l(2)09851, eIF2beta, Gcn5, CG34200, CG3397, CG18547, CG12224, betaTub85D, alpha-Man-IIa, Task7,
CG7460, CG44261, ebi, RpLP1, CG13692, CG13690, CG11885, BBS8, AP-2alpha, uex, RpS15, Prosbeta3, Lst, Iru, Ir94c, Gr98d, Gr98c, Gr98b, CG9515, CG4927, CG46397, CG44403, CG42390, CG33226, CG31100,
CG30287, CG30286, CG30283, CG17806, CG17803, Nnk, CG17801, CG11983, CG11980, C1GalTA, Argl, cher, SmydA-7, SmydA-6, Pgant1, Ir52d, CG9646, CG45079, CG42779, CG34278, CG31269, CG17477, pasi1, Jheh3, Jheh2,
Jheh1, CG7379, CG44623, CG43102, CG43069, CG18190, trus, Urod, Smyd4-1, RpL31, Reck, Map60, Dlg5, CG9988, CG5961, CG4970, CG44622, CG34286, CG1827, CG14930, CG14929, CG12929, Polr3C, CG10011, ovm,
fit, dnd, Ziz, Xbp1, Rad51D, Obp28a, Naam, Magi, Hmg-2, CG9406, CG8046, CG6678, CG43844, CG42382, CG31975, CG31974, CG17819, CG15657, CG11454, CG10005, osp, CG42335, robl22E, hdly, CG17237,
vih, su(r), sls, hbs, cdm, capu, alphaCOP, Reg-5, Orc4, MED17, IP3K1, ETH, CG7208, CG6753, CG43254, CG43101, CG3611, CG31559, CG18530, CG17249, CG13920, CG13919, CG12849, CG12321, CG11608,
CG11600, CG11598, CG10654, CG10646, Bro, Arp5, nwk, bol, Use1, Dhpr, srp, His4:CG33881, His4:CG33879, His4:CG33877, His4:CG33869, His1:CG33852, His1:CG33807, CG33309, CG33308, dpr21, TORIP, Kap-alpha1, Ir76a, Ccdc58, CG34116,
CG14104, CG14102, pall, dunk, Parp1, CG6293, CG42748, CG32037, CG32036, Fa2h, dysf, Inos, CG6290, CG32551, CG32548, uri, spdo, plx, nito, eya, Septin5, Sec71, Rab3, Qsox1, Nurf-38,
Lac, GstE14, GstE11, CG7220, CG5532, CG4679, CG4676, CG3609, CG3597, CG34105, CG34028, CG31949, CG2915, CG16863, CG15390, CG12491, Daao1, CG11414, CG11300, simj, Pi3K68D, CG8003, twy, CG32066, CG10907,
Adi1, UQCR-6.4, Rab4, POSH, Ns2, Naxd, Gem2, Cyp6a9, Cyp6a20, Cyp6a19, CNPYb, CG46428, CG46308, CG43324, CG42810, CG42809, CG42784, CG42239, CG14480, CG14079, nAChRalpha6, cyp33, RpL18A, MESR4, Fkbp59,
CG4537, CG34194, CG34183, tay, nSMase, hob, eIF4EHP, eIF1, Syx1A, RpL28, Root, MSBP, CtBP, CG8031, CG18428, CG15916, CG13605, CG11656, CG10694, pst, fsd, Sec63, Pex13, Ntan1, Gint3,
Dp, CTCF, CG42306, CG31798, CG17549, CG17544, SrpRbeta, Oat, CG7069, CG6511, CG43965, CG34149, CG32022, CG18596, tomb, eIF3b, Ten-m, SpdS, Rrp40, RpS11, Rim2, Plp, Patronin, MCU, Irk3,
Hexo1, Hel25E, Gnf1, Fdx2, Eno, Coq6, Cdep, Calr, CG9427, CG8858, CG8319, CG8312, CG43326, CG43325, CG42867, CG42566, CG42565, CG4250, CG31937, CG17652, CG17646, CG15012, CG14621, CG14015, CG13511,
CG13510, vito, kel, Usp5, Pmi, PGRP-LD, Myt1, Loxl1, Lime, peo, CG12744, CG11537, CG11334, CG11333, BtbVII, Alg2, nesd, mRpL28, l(2)05714, eca, eIF3i, Unc-115b, Taf13, Scox, Pyroxd1,
Nlg2, CG9444, Polr1C, CG32939, CG18542, CG14043, CG10747, phu, RhoL, CG16779, row, mRpL41, hemo, escl, cnc, Qtzl, Nfs1, Hex-C, CG8093, CG8079, CG8008, CG43210, CG43074, CG42324, CG18789,
CG18787, CG11808, Ada1-2, Ada1-1, cer, brat, SdhA, st, Svil, Sgs8, Sgs7, Sgs3, CG9667, CG7878, CG7512, CG42514, CG33500, CG33272, Phyhd1, Arl8, stc, pum, mRpL27, Vps35, Usp15-31,
Trpm, Secp43, RpL27A, Pvr, ND-B8, MED16, His1:CG33831, His1:CG33828, His1:CG33825, His1:CG33822, His1:CG33819, His1:CG33816, His1:CG33810, H, Gs1l, Ets21C, D1, CheB93b, CheB93a, CG7907, CG5466, CG16896, CG15923, CG15473, CG15439,
CG15269, CG11170, Atf-2, Orai, mio, daed, Uch, RpL34b, Or85f, CG9356, CG8135, CG8132, CG42371, CG34174, CG34117, CG33124, CG30323, CG15386, CG15385, BBIP1, ImpE2, Eip63E, gry, Rif1, CG4004,
CG32276, CG32271, CG14966, phol, p115, mus312, mrva, iPLA2-VIA, ghi, eIF5B, bys, armi, RpS6, ND-MNLL, Gp150, GATAe, Eip75B, Ciz1, CG46463, CG45089, CG42307, CG3552, CG3529, CG3448, CG10809,
stg, mRpL42, cold, Sf3b1, SP1029, Ptth, Pph13, PIG-N, Nle, Ipk2, Drs, Cdc2rk, CG45544, CG12920, nopo, morgue, ebd1, dgrn, cup, blw, Tapdelta, Spn42De, Spn42Dd, Spn42Dc, Spn42Db,
Sec20, Rpt1, MFS18, Hpr1, Galt, Elp3, Eip63F-1, Cyp6a13, CG9171, CG7239, CG5726, CG5721, CG46303, CG42260, CG34310, CG3386, CG30495, CG30491, CG17985, CG17129, CG14982, CG14500, CG14499, CG14005, CG13771
